microRNA set: GRINA
Species: Homo sapiens
Database: miEAA, NPInter mature

microRNAs (19):
hsa-miR-376a-3p hsa-miR-661 hsa-miR-10b-3p hsa-miR-376b-3p hsa-miR-1224-3p hsa-miR-125b-5p hsa-miR-4770 hsa-miR-3176 hsa-miR-143-3p hsa-miR-550a-5p hsa-miR-106b-3p hsa-miR-296-3p hsa-miR-144-3p hsa-miR-4644 hsa-miR-185-3p hsa-miR-4306 hsa-miR-6088 hsa-miR-3153 hsa-miR-4271
